Oxidative Stress Induced Senescence R-HSA-2559580
Homo sapiens, Enrichr library Reactome 2022

Set type: genes taking part in a curated pathway
Resource: https://reactome.org/download-data

Genes (93):
MDM2, CBX6, RBBP4, MAPK8, H2BC13, H2AC4, H2AC20, TNIK, E2F2, TFDP2, MAP4K4, TNRC6C, CDK6, E2F3, H2BC21, MAPK1, MAPK11, TXN2, H2AZ1, EED, E2F1, H4C15, H2AC19, CBX4, KDM6B,
MAPKAPK3, H2AC6, CDKN2D, TP53, CBX8, AGO3, H2AB1, PHC3, H3C13, AGO1, MAP2K3, TNRC6B, MAPKAPK5, MOV10, MAPKAPK2, H2AC7, CDKN2A, MAPK3, MDM4, PHC2, RBBP7, UBC, IFNB1, MAP2K7, MAPK9,
CDKN2B, H2AZ2, MAP2K6, H2BC1, H2BC12L, TFDP1, JUN, H2BC5, SUZ12, MAP3K5, MAPK10, COMMD3-BMI1, H2BC14, RING1, FOS, UBA52, MAPK14, H2BC26, H2BC3, TNRC6A, MINK1, H2AC14, H2BC17, CDKN2C, H2AX,
H2BC9, H2BC4, PHC1, UBB, RPS27A, AGO4, CBX2, H2AJ, H2BC11, MAP2K4, CDK4, SCMH1, H2BC15, H3-3B, H2BC12, EZH2, RNF2, H3C7
